Organism: Homo sapiens
Source: ENCODE eCLIP, as collected in the RBP Gene Set Collection v1.0
Content: genes whose RNA carries reproducible eCLIP peaks of the protein in the named cell line

Bound RNAs (566):
AACS, ABCC6, ABLIM3, ACSL4, ACSM3, ACSS3, ACVR2B, ADARB1, ADGRD1, ADGRG1, AGAP1, AGPAT3, AHDC1, AIRIM, AKAP9, ALG12, ANKMY1, ANKRD11, ANKRD17, ANP32B, ANXA2, ANXA6, AOPEP, APBB2, APLP2,
APOL2, ARHGAP35, ARHGAP39, ARHGEF10L, ARHGEF16, ARMC2, ARPC4-TTLL3, ARRB1, ARRB2, ASAP2, ASMTL, ASMTL-AS1, ASPSCR1, ASS1, ATAD3A, ATAD3B, ATP10A, ATP11A, ATP2B2, ATRX, BANP, BCAR1, BDH1, BDP1, BIRC6,
BLCAP, BMP4, BPTF, BRD3, BRD4, BTBD7, C16orf95, C2CD2, C3, CALCOCO1, CALCOCO2, CALD1, CAMSAP3, CAMTA1, CAPRIN1, CASC3, CCDC57, CCDC85C, CCNY, CCR6, CD99, CD99P1, CDK5RAP1, CEP170B, CEP192,
CEP295, CEP295NL, CHD4, CHD7, CHRD, CHST13, CLEC16A, CLMN, CLTC, CMIP, CNNM4, COL18A1, COL27A1, COQ8A, CPSF3, CPT1A, CREBBP, CRYBB2P1, CSNK1D, CTBP1, CUL3, CUL4A, CUX1, CXADR, CYGB,
CYP4F11, CYP4F12, CYP4V2, DAP, DAPK1, DAZAP1, DDT, DFFB, DGKD, DGKG, DHRS3, DHRSX, DIP2C, DIP2C-AS1, DLC1, DLGAP4, DMAC2, DOCK1, DOCK6, DPYSL2, DSP, DST, DYNLRB2-AS1, DYNLT2B, EDA2R,
EGFR, EGLN3, EHMT1, EIF1B, EIF3A, EIF4G2, EIF4G3, EIF5B, EIPR1, ELOVL6, EMP2, EPHA2, ERGIC1, ERI3, ERMARD, ERRFI1, ESF1, ESYT2, ETV4, EVL, EXOC6B, F7, FAM117B, FAM135A, FAM156A,
FAM171A1, FARP1, FAT1, FBRSL1, FBXO16, FBXO21, FGFRL1, FILIP1L, FNDC3B, FOXN3, FOXP4, FRMD3, FRYL, FTX, GALM, GALNT2, GLMP, GMDS-DT, GNAQ, GNAS, GNAZ, GNG4, GNL3, GOLGA4, GOLGB1,
GPATCH8, GPC3, GPR137, GPT2, GRAMD4, GREB1, GRTP1, GSE1, H1-10-AS1, H1-2, HDAC1, HDAC11, HDAC4, HDLBP, HECTD1, HECTD4, HEXIM2, HMGB2, HNF1A, HNRNPA1, HNRNPA3, HNRNPD, HNRNPU, HOOK3, HPCAL1,
HS3ST3B1, HSD17B14, HSP90AA1, HSP90AB1, HSP90AB2P, HSP90B1, HTT, HUWE1, IDH1, IFFO2, IFT122, IGF2, IGF2BP1, INF2, INPP5A, INS-IGF2, INSR, IRAK2, ITGB5, ITPR2, JADE2, KANK1, KCNIP2, KDM4B, KIF1B,
KLHL26, KTN1, L3MBTL4, LAMB1, LAMC1, LAS1L, LASP1, LDLRAD4, LINC01019, LINC01250, LINC01257, LINC01310, LINC02600, LMBR1, LMF1, LMNA, LPA, LPCAT1, LPCAT4, LPP, LRBA, LRP1, LRP5, LRRC27, LSS,
LTBP3, MACROD1, MAD1L1, MAGI2, MAN1A1, MAN2B2, MAP2K2, MAP3K13, MAP3K2, MAP4K4, MASP2, MATCAP1, MATR3, MBNL2, MCF2L, MCPH1, MED13, MED16, MED27, METAP2, MGAT5, MGRN1, MIR6769A, MLXIPL, MLYCD,
MPHOSPH10, MPHOSPH8, MSI2, MTA3, MTCL2, MTCO1P46, MTSS1, NACC2, NAP1L1, NAPA, NARS1, NASP, NCAPD2, NCDN, NCOR1, NCOR2, NDUFS7, NEDD9, NFE2L2, NFIX, NGEF, NINJ2, NIPBL, NKD1, NPAS2,
NR2F1-AS1, NRBP1, NSD2, NSUN6, NUCLEOLIN, NXN, OBSL1, ONECUT1, P2RY8, PAIP2, PARP10, PBRM1, PCCA, PCM1, PCNT, PCSK6, PDE9A, PDPR2P, PEG3, PELP1, PEPD, PFDN4, PFKFB4, PFKL, PHF14,
PHF2, PHLDB2, PIAS4, PISD, PLA2G6, PLBD2, PLCB1, PLCXD1, PLCXD2, PLEKHA2, PLPPR1, PNCK, POFUT3, POLA2, POLG, POLR1A, PPARA, PPM1G, PPP1R12C, PPP1R9A, PPP4R4, PRAG1, PRAP1, PRIMA1, PRKACB-DT,
PRKAR1B, PRPF40A, PRPF40B, PRR5, PRR5-ARHGAP8, PRRC2B, PRRC2C, PSAT1, PSMA7, PSME4, PSMF1, PSMG3-AS1, PTMA, PTMS, PTP4A1, PTPDC1, PTPRM, PTPRN2, PUM2, PVALEF, PWWP2B, QKI, QRICH2, QTGAL, RAB17,
RAB33B-AS1, RAB5IF, RABL6, RAD21, RALGPS1, RASA1, RASGRF1, RASGRF2, RAVER1, RERE, RFC1, RHBDF2, RHOQ, RILPL1, RIN2, RIN3, RNF213, RNU6-32P, RNU6-9, ROBO1, ROCK2, RPAP2, RPH3AL, RPL10, RPL17,
RPL17-C18orf32, RPL4, RPL5, RPS24, RPS6, RPS6KA2, RPTOR, RRP36, RSL1D1, RSU1, RTEL1, RTEL1-TNFRSF6B, RUVBL1, SAMD4A, SAMM50, SCARA3, SCARB1, SCARNA10, SCARNA9, SCP2, SDK1, SEMA6B, SEPTIN10, SEPTIN9, SERBP1,
SERPINA5, SET, SF3B1, SF3B2, SFXN3, SGK2, SH3BP2, SH3BP4, SH3PXD2A, SH3RF2, SH3TC1, SH3YL1, SHANK2, SHC2, SIPA1L3, SLC10A7, SLC12A6, SLC13A5, SLC19A1, SLC27A5, SLC2A9, SLC5A9, SLC71A3P, SLC7A1, SLC7A5,
SLC7A5P2, SLC8B1, SLC9A8, SMAD3-DT, SMARCC1, SMC3, SMIM24, SMURF2P1, SNHG14, SNX29, SNX33, SNX9, SOBP, SON, SORCS2, SOS1, SPAG9, SPIRE1, SPTAN1, SPTBN1, SPTSSA, SRC, SRSF11, STAT5B, STK10,
STK32C, SYNE3, SYNJ2, TAF4, TAFA5, TBC1D14, TBC1D22A, TBCD, TBKBP1, TCERG1, TCF7L2, TECPR2, TGIF2-RAB5IF, THAP4, THRA, TIAM2, TIMP2, TJP2, TM4SF19-DYNLT2B, TMC6, TMED5, TMEM120B, TMEM14B, TMEM181, TMEM98,
TMPRSS6, TNFSF14, TNRC18, TNS1, TNS3, TOM1, TOP1, TPCN2, TPT1-AS1, TRA2A, TRAPPC9, TRIM26, TRIM44, TRIO, TRIOBP, TRPC4AP, TRRAP, TSC22D4, TSNARE1, TSPAN4, TSPAN9, TTC3, TTC7A, TTF1, TTLL11,
TTLL3, TTYH1, TYK2, UBE2J2, UBE2K, UBE2O, UBR4, UCKL1, UROC1, UTRN, UXS1, VAV2, VPS13C, VPS54, VSNL1, WDR25, WDR27, WDR4, WNK2, WWC2, XXYLT1, YTHDC1, ZBTB46, ZBTB7A, ZC3H12C,
ZC3H15, ZC3H8, ZCRB1, ZDHHC14, ZFHX3, ZFR, ZIM2, ZNF236, ZNF326, ZNF331, ZNF407, ZNF444, ZNF511-PRAP1, ZNF516, ZNF91, ZSWIM1

RNA-binding protein and cell line: AGGF1 HepG2
